Compound: BIO-8169
Species: Homo sapiens
Database: Probes & Drugs

Targets (6):
- HTR1B (5-hydroxytryptamine receptor 1B): biochemical pActivity 5.66
- IRAK4 (interleukin 1 receptor associated kinase 4): inhibitor; biochemical pActivity 9.7
- ROCK1 (Rho associated coiled-coil containing protein kinase 1): biochemical pActivity 5.56
- FLT3 (fms related receptor tyrosine kinase 3): biochemical pActivity 6.38
- NTRK1 (neurotrophic receptor tyrosine kinase 1): biochemical pActivity 6.12
- NTRK2 (neurotrophic receptor tyrosine kinase 2): biochemical pActivity 5.94
